# rhombomere 4 morphogenesis

Organism: Danio rerio
Source: Gene Ontology annotations
Aspect: biological process
Evidence codes: IGI genetic interaction; IMP mutant phenotype

The process in which the anatomical structure of rhombomere 4 is generated and organized. Rhombomeres are transverse segments of the developing rhombencephalon. Rhombomeres are lineage restricted, express different genes from one another, and adopt different developmental fates. Rhombomeres are numbered in an anterior to posterior order.

Genes annotated directly (3):
- cyp26a1 (cytochrome P450 family 26 subfamily A member 1): acts upstream of or within, IGI with ZFIN:ZDB-GENO-070411-2, ZFIN:ZDB-MRPHLNO-070410-1 PMID:17164423; IGI with ZFIN:ZDB-GENO-070411-2, ZFIN:ZDB-MRPHLNO-070410-1, ZFIN:ZDB-MRPHLNO-070410-6 PMID:17164423; IGI with ZFIN:ZDB-GENO-070411-2, ZFIN:ZDB-MRPHLNO-070410-6 PMID:17164423; IMP PMID:17164423
- cyp26b1 (cytochrome P450 family 26 subfamily B member 1): acts upstream of or within, IGI with ZFIN:ZDB-GENO-070411-2, ZFIN:ZDB-MRPHLNO-070410-1 PMID:17164423; IGI with ZFIN:ZDB-GENO-070411-2, ZFIN:ZDB-MRPHLNO-070410-1, ZFIN:ZDB-MRPHLNO-070410-6 PMID:17164423
- hoxb1a (homeobox B1a): acts upstream of or within, IMP PMID:24902847

Further genes annotated to more specific terms (1):
hoxb1b

Identifier: GO:0021661
Parent terms: is a rhombomere morphogenesis; part of rhombomere 4 development
Child terms with annotated genes: rhombomere 4 formation (1)
